AATK
Homo sapiens, Harmonizome dataset Pathway Commons Protein-Protein Interactions

apoptosis-associated tyrosine kinase. The protein encoded by this gene contains a tyrosine kinase domain at the N-terminus and a proline-rich domain at the C-terminus. This gene is induced during apoptosis, and expression of this gene may be a necessary pre-requisite for the induction of growth arrest and/or apoptosis of myeloid precursor cells. This gene has been shown to produce neuronal differentiation in a neuroblastoma cell line. Two transcript variants encoding different isoforms have been found for this gene. [provided by RefSeq, Jun 2011] (NCBI Entrez Gene Database, 9625)

Link: http://www.ncbi.nlm.nih.gov/gene/9625
Set type: interacting protein
Association: protein-protein associations from low-throughput or high-throughput protein-protein interaction data
Measurement: association by data aggregation

Genes (5):
- CDK5 (cyclin dependent kinase 5)
- CDK5R1 (cyclin dependent kinase 5 regulatory subunit 1)
- PPP1CA (protein phosphatase 1 catalytic subunit alpha)
- PPP1CC (protein phosphatase 1 catalytic subunit gamma)
- STK39 (serine/threonine kinase 39)
